Organism: Schizosaccharomyces pombe
Source: Gene Ontology annotations
Aspect: molecular function
Evidence codes: IBA biological aspect of ancestor; IEA electronic annotation; IMP mutant phenotype

Genes annotated directly (2):
- met11: enables, IMP PMID:12112238; IEA; IBA
- met9: enables, IMP PMID:12112238; IEA; IBA

GO term: methylenetetrahydrofolate reductase [NAD(P)H] activity
Catalysis of the reaction: (6S)-5-methyl-5,6,7,8-tetrahydrofolate + NAD(P)+ = (6R)-5,10-methylene-5,6,7,8-tetrahydrofolate + NAD(P)H + H+.
Identifier: GO:0004489
Synonyms: 5,10-methylenetetrahydrofolate reductase (FADH) activity; 5,10-methylenetetrahydrofolate reductase (FADH2) activity
Parent terms: is a oxidoreductase activity, acting on the CH-NH group of donors, NAD or NADP as acceptor
Child terms with annotated genes: methylenetetrahydrofolate reductase (NADH) activity (1); methylenetetrahydrofolate reductase (NADPH) activity (2)
